FOLFIRI
Homo sapiens, DGIdb

Targets (5):
- UGT1A10 (UDP glucuronosyltransferase family 1 member A10): PharmGKB
- TYMS (thymidylate synthetase): PharmGKB
- CES1 (carboxylesterase 1): PharmGKB
- UGT1A8 (UDP glucuronosyltransferase family 1 member A8): PharmGKB
- ABCC1 (ATP binding cassette subfamily C member 1 (ABCC1 blood group)): PharmGKB
